Set: cytosol (GO:0005829)
Species: Caenorhabditis elegans
Database: WormEnrichr library GO Cellular Component GeneRIF Predicted zscore
Set type: genes predicted for the term from their co-expression with genes already linked to it

Genes (200):
arx-5, ldh-1, mab-20, Y64G10A.7, sto-1, inso-1, nono-1, T26C12.3, Y39A1A.24, gogo-1, sul-2, Y43F8C.3, toe-4, unc-16, unc-44, lin-59, fbxc-51, spc-1, pop-1, nsf-1, Y53G8AM.8, cfi-1, tba-5, ztf-6, dip-2,
set-16, gei-8, C38D4.7, ten-1, C15C6.3, hst-3.2, dyf-3, fust-1, igdb-2, bed-2, twk-39, K02B7.3, tol-1, sec-15, sax-3, cha-1, igcm-4, unc-70, Y39G10AR.11, unc-33, lrch-1, ddr-2, magi-1, cnt-2, pxd-1,
gcy-19, C06B8.7, madd-2, pha-4, Y59C2A.3, kpc-1, cgef-1, cdc-25.2, plx-2, flp-1, fmil-1, K11H12.9, lin-17, K10C3.4, rimb-1, glc-3, vps-50, hif-1, B0198.3, mcp-1, ceh-20, lev-10, C46C2.2, chd-3, hil-2,
dgn-1, unc-73, cdh-1, dyn-1, ndrr-2, F10E7.9, jnk-1, H10E21.5, ida-1, atln-1, F53B3.5, sup-37, nhr-25, aldo-1, unc-84, mig-10, jac-1, F28E10.1, kal-1, aat-3, afd-1, F15A4.5, hmg-11, unc-5, zfp-1,
nhr-274, syg-1, tbc-8, fbxc-40, syg-2, ptp-3, unc-79, wdfy-3, chd-7, unc-2, unc-32, dgk-3, glt-4, zoo-1, elt-1, his-24, C35E7.6, W03G11.4, Y54G2A.26, elc-1, mca-3, unc-119, melo-3, slo-1, ubc-19,
mig-1, tub-2, gsk-3, cht-1, nhr-119, nlr-1, ddr-1, fasn-1, F33E2.5, mfsd-6, apa-2, cbp-1, C03H5.6, ncam-1, unc-26, T09B4.5, rpi-2, spdl-1, tli-1, unc-18, toca-1, C25A8.2, rig-3, syd-1, daf-8,
ben-1, mig-13, cls-3, crb-1, alr-1, dgk-1, kvs-3, hrpr-1, gem-1, vab-15, sma-1, zag-1, unc-53, npr-10, pxn-2, ceh-6, arrd-4, daf-5, rho-1, ppk-2, aex-3, fdgt-1, frl-1, qui-1, nlp-2,
unc-101, cest-19, lgl-1, efn-4, ced-11, sup-26, daf-1, gex-2, lron-11, R01E6.7, gei-4, dpy-23, rsf-1, H06I04.6, daf-3, gid-7, zfh-2, ubc-21, hil-3, ceh-24, inx-3, rga-9, pqn-41, igcm-3, ldb-1
